Relations of Homo sapiens HYDIN2 in curated interaction databases, through Pathway Commons

HYDIN2 interacts with UBC (BioGRID) [PMID 23314748].